Set: mismatch repair (GO:0006298)
Species: Caenorhabditis elegans
Database: WormEnrichr library GO Biological Process AutoRIF
Set type: genes linked to the term through PubMed papers that mention both

Genes (11):
apn-1, brc-1, exo-3, him-14, him-6, msh-2, msh-6, nth-1, rad-23, unc-58, xpa-1
